Jensen TISSUES
Organism: Homo sapiens
Source: Enrichr
Each entry lists genes or proteins expressed in a tissue or cell type.

BATF2, GALNT3, CHSY3, EMP1, CAGE1 (Thyroid_cartilage)
ANO2, CPS1, SNORD47, PRSS27, SNORD31 (Tmm)
ENDOG, RNF126, CENPH, DNAJB7, NPRL2, MIR639, MED19, PYM1 (Tongue_cancer_cell)
COMMD9, ACYP1, MMP2, MIR940, MMP9, HSA-MIR-2115-5P (Tongue_cancer_cell_line)
MT-TR, SLC22A4, MYO1D, ASNS, TAC1 (Tracheal_mucosa)
NPS, HSA-MIR-29A-3P, HSA-MIR-29B-3P, NECTIN2, NECTIN1 (Tube_foot)
MAFF, PRX, ZMIZ1, NASP, DRP2, COLQ, PIAS2 (Twig)
CRLF1, ESYT1, TRIM71, PATE1, A1BG, RIBC2 (Tympanum)
RPL5, INPP5A, RPL11, NDUFA13, SNORD105, PIP5K1A, TPP2, PDGFA (U-343MG-A_cell)
IL1B, GABBR1, SNORD105, TACR1, ATP10B, TP53 (U-373MG_cell)
FGR, CCT3, SRPX2, CSH2, CSH1, PGP, GFOD3P, LINC01082 (Umbilical_artery)
HEMK2, ABCA3, HSA-MIR-1180-5P, SNX31, HSA-MIR-1224-3P (Uroepithelial_cell)
KRT6A, PRSS8, HNF4G, HSA-MIR-193A-5P, SLC16A11, AS3MT (Uroepithelial_cell_line)
WT1, SCUBE1, AMHR2, WDR19, WT1-AS, AMH, TBX18 (Urogenital_ridge)
SREBF2, CMC4, MC5R, MC4R, ME2, ME1, ME3, DECR1 (Uropygial_gland)
FOXA2, WNT7A, WNT4, CSTL1, WNT16 (Uterine_gland)
OXTR, TRIM31, OXT, PGR, OTP, SNORD3, PGF (Uterine_horn)
CRISP3, SERPINA4, ACSM2A, OXT, HCG24, PCSK5, PGF (Uterine_lavage)
CDC42SE2, WDR18, TRAF3IP2, ERBB2, PPP2R1A, BCOR (Uterine_serous_carcinoma_cell)
UCHL1, RIPPLY3, HCP5B, PAX1, PLCB2, ASIC2 (Vallate_papilla)
SMCP, KCNU1, CAMK2B, SMIM1, PPM1K (Velum)
CYP27A1, CHRNA4, GGCX, GM2A, VSIR, CACNA1B, PBK, SCN3A (Venom_duct)
GZMK, CLEC4D, LRRK1, COL11A2, IVD, COL9A2, COL9A3, ADO (Vertebral_endplate)
CPQ, BDH2, PROS1, H2BC10, H2BC6, PTGS2 (Vesicular_gland)
FRMD7, DCAF1, CRYZL1, PCDH9, DCANP1 (Vestibulocochlear_nerve)
MAPT-AS1, ABHD17A, RWDD2A, ONECUT2, VCX, A1CF, C12orf75 (Visual_cortex)
OMP, NRP2, KIRREL2, PLXNC1, CNTN2, GNRH1, NTN4 (Vomeronasal_nerve)
RNY1, RNASE13, TRIM21, NLE1, RO60 (WIL-2_cell)
IFNA6, IFNA7, IFNGR1, MX1, IFNGR2, RNF19B, PAPOLA, KPNA5 (WISH_cell)
HSA-MIR-18A-3P, LYPD4, THOC6, LTAP1, DIO3OS, CMPK1 (WRL-68_cell)
AFAP1L2, ZMAT3, KAT5, ADAT2, MRO, ASH1L, TPCN1 (WRO_cell)
SLC25A19, MLXIPL, ELOVL3, UCP3, DIO2, MC4R, DEPP1, UCP2 (White_adipose_tissue)
WIPF1, WAS, WASL, FNBP1L, MIXL1 (Wkd)
WFDC13, TUB, RMND5B, POLR2B, TARS1, ZNF521, TUBB4A, DEF6 (Wood)
MMP8, MMP1, MMP2, TIMP1, MMP9, FGF2, VEGFA, ELANE (Wound_fluid)
LRP2, CTNNA2, AFP, TNFSF8, EIF2B1 (Yolk_sac_cancer_cell)
PRPS2, PEAK1, INO80, SNORA44, PRPS1L1 (Yoshida_sarcoma_cell)
NDUFB9, CDX4, SEC14L2, PARP3, NDUFB4, DNTTIP2, HOXA4, HCRTR2 (a11)
ENDOV, CHEK1, NDUFA6, NDUFB4, NUTF2, PPID (a15)
PNMT, MEX3C, C1R, ATP2C1, ABCE1 (a2)
